Organism: Homo sapiens
Source: DSigDB
Evidence: PubChem bioassay activity

Targets (2):
- NR3C1 (nuclear receptor subfamily 3 group C member 1): Ratio Potency (uM) 1.0609 uM
- AR (androgen receptor): Potency 2.8532 uM

Compound: Atracurium besylate
